ESR1 21235772 CHIPSEQ MCF7 HUMAN
Homo sapiens, ChEA3, literature ChIP-seq library

Content: genes bound by the factor in one published ChIP-seq study

Putative targets (214):
TUFT1, FXR1, FRMD6, FAM174B, DCDC2, FOXD2, KIAA0513, SIK1, EFNA1, CLCF1, RERG, XBP1, CALML5, CSRNP1, DNAJB6, EDN1, RPE, ZNF365, DCAF4, CAP2, NAV2, HCAR1, IL17RB, DOK7, TFF1,
SOX3, RND1, PDZK1, TNFRSF11B, NFIC, PIGB, ATF3, CTSD, NDRG1, TGFBRAP1, OSBPL7, ADGRE5, DNAJC12, MACF1, CROT, TSC22D3, ARRDC2, ZCCHC8, CD44, ATP2C2, EFR3B, GRAMD1A, ISG20, CACNG6, RCAN1,
VWF, GRM4, IGFBP4, SEMA3E, CCN5, CGN, SLCO2A1, ABCA1, FGF18, SYTL4, MAOA, KRT13, CEMIP, TMEM64, ICAM3, BMF, DHRS2, ADGRG6, PTP4A2, TOM1L2, BCL3, JUNB, ARPP19, DEPTOR, GOLPH3L,
SLIT2, CORO2A, CDCA7, RAB31, SLC29A1, IRS2, SPIRE2, MYB, PLEKHH2, RET, ABAT, EPS15L1, ZNF106, RPRM, RAB26, CCDC117, DAB2, PLOD2, PRKCD, SLC22A23, CLDN23, C1QTNF6, TDRD1, GREB1, UBR5,
SFXN2, RAPGEFL1, CBL, PLEKHF1, PPL, UNC13D, SYBU, DLL1, GINS3, ELOVL6, STC2, TMED10, MIDN, GLB1L2, TNFRSF12A, CA12, ATP6V0A4, HSPB8, XRCC5, HES1, GPRC5C, RNF207, ADORA1, GPHN, CELSR2,
CRISPLD2, GAB2, BMP7, TOP1, ITPRID2, LARS1, LMCD1, MAPT, LHX6, PCTP, TGFBI, RBM4, EFHD1, SGK3, PCSK6, TNS3, VTCN1, ABCC5, VASN, PLAC1, PHAX, ACOX3, CLDN9, CYP1B1, PLEKHB2,
CYP1A1, DHRS3, CALCR, AFAP1L2, USP10, MALL, FREM2, PNPLA7, BASP1-AS1, BANP, KRT15, SALL4, GLA, SLC2A1, PHLDB1, SNX29, MICB, NRIP1, SLC16A9, TACC1, H3-3B, VAMP5, CAPN8, GNA14, DSCAM,
PKNOX1, B4GALT1, TPD52L1, SH3BP4, HOXC13, PODXL, ENC1, ATP1B1, PKIB, MREG, WNT10B, ELF3, N4BP3, SVIL, FKBP4, AGO2, TM4SF1, ST3GAL1, WWP2, IER2, HS6ST2, DENND2C, GFRA1, SLITRK4, CHD9,
GHR, MYEOV, GDF15, CRABP2, RASEF, SPRY4, EPHA2, SLC39A8, WDR83, ANKRD13D, CAPN5, NT5C2, LRRC8E, TIA1
